Organism: Homo sapiens
Source: Harmonizome dataset Rummagene Transcription Factor Associations 2026
Set type: transcription factor
Association: gene-transcription factor associations from automated text-mining of biomedical literature
Measurement: association by text-mining

Genes (24):
MTMR11, HVCN1, RAB3A, GNAZ, ACYP1, PALM2AKAP2, RUMY4, SLC7A11, ABCA3, SOX5, CATSPER2, KCNK12, SLC4A7, SAPCD1, ABLIM2, ZNF177, UBA7, DMC1, IFTAP, NEURL1B, ARHGAP19, RUMY2, SLC25A20, CIT

Set: PMC12063657-sciadv.adr3173_sm.pdf-21-RFX3_RFX3
Study: PMC12063657
